neutrophil apoptotic process (GO:0001781)
Homo sapiens, miEAA, GO Annotations indirect mature

microRNAs (33):
- hsa-let-7a-5p
- hsa-let-7c-5p
- hsa-let-7f-5p
- hsa-miR-1-3p
- hsa-miR-106a-5p
- hsa-miR-107
- hsa-miR-124-3p
- hsa-miR-125a-3p
- hsa-miR-136-5p
- hsa-miR-142-3p
- hsa-miR-146a-5p
- hsa-miR-146b-5p
- hsa-miR-149-5p
- hsa-miR-155-5p
- hsa-miR-203a-3p
- hsa-miR-204-5p
- hsa-miR-211-5p
- hsa-miR-223-3p
- hsa-miR-2467-3p
- hsa-miR-26a-5p
- hsa-miR-335-5p
- hsa-miR-33a-3p
- hsa-miR-365a-3p
- hsa-miR-409-3p
- hsa-miR-4446-5p
- hsa-miR-451a
- hsa-miR-4755-5p
- hsa-miR-5006-3p
- hsa-miR-5582-5p
- hsa-miR-623
- hsa-miR-6832-3p
- hsa-miR-9-5p
- hsa-miR-98-5p
